Organism: Mus musculus
Source: miEAA, miRTarBase mature

microRNAs (2):
- mmu-miR-883a-5p
- mmu-miR-22-3p

microRNA set: Arpc5
